# MP_ABNORMAL_PALATAL_SHELF_FUSION_AT_MIDLINE

Organism: Mus musculus
Source: MSigDB 2026.2.Mm, Mammalian Phenotype Ontology

any anomaly in the process in which the palatal shelves grow toward the midline and adhere along the medial edge epithelia, forming the midline epithelial seam which disappears in later stages

Members (80):
Ap2b1 Apaf1 Bmp7 Bnc2 Cask Cdkn1c Chd7 Chrd Chuk Crk Dhcr7 Dph1 Esrp1 Fgfr2 Flna Foxe1 Foxf2 Foxn3 Fras1 Gab1 Gad1 Gas1 Gli2 Golgb1 Grb2
Gsk3b Gskip Hand2 Hhat Hoxa2 Inpp5e Itgav Itgb8 Kcnj13 Kcnj2 Lhx8 Loxl3 Lrrc32 Luzp1 Mmachc Mn1 Msx1 Ncoa6 Nedd4 Ntn1 Osr2 Pak1ip1 Pax9 Pdgfc Pdgfra
Pds5a Pds5b Phc1 Prickle1 Prrx1 Rere Rspo2 Runx2 Satb2 Schip1 Sgpl1 Shox2 Six2 Snai2 Sox11 Sox2 Sox5 Sp8 Tbx1 Tbx3 Tcof1 Tgfb3 Tgfbr3 Tmem107 Trp63
Trps1 Tshz1 Vax1 Wdr19 Zeb1

Exact source: MP:0009887
